Organism: Homo sapiens
Source: Harmonizome dataset DISEASES Curated Gene-Disease Association Evidence Scores
Set type: disease
Association: gene-disease associations by integrating evidence from manual literature curation
Measurement: association by literature curation

Genes (1):
FLCN

Set: pleural disease
A thoracic disease which may involve inflammation of pleura, collection of air within the pleural cavity, abnormal collection of pleural fluid, abnormal growths on the pleura (pleural tumor) and pleural plaques. The main causes of pleural diseases including pleural effusions are congestive heart failure, malignancy, parapneumonic infections and pulmonary embolism. (Human Disease Ontology, DOID_1532)
